Organism: Mus musculus
Source: Mouse Genome Informatics, Mammalian Phenotype annotations of single-gene genotypes

Genes whose perturbation gives this phenotype (4):
- Lifr (LIF receptor alpha): Lifr<tm1Imx>/Lifr<tm1Imx> PMID:28334964
- Foxc1 (forkhead box C1): Foxc1<ch>/Foxc1<ch> PMID:10704385
- Bmp4 (bone morphogenetic protein 4): Bmp4<tm2Blh>/Bmp4<+> PMID:10749566
- Spry1 (sprouty RTK signaling antagonist 1): Spry1<tm1.1Jdli>/Spry1<tm1.1Jdli> PMID:15691764

Phenotype: ectopic ureter
an abnormally placed opening of the ureter, either into the urinary bladder or at another site in the lower urinary or genital tract; commonly a result of a duplicated renal collecting system, a duplex kidney with two ureters where usually one ureter terminates at the urinary bladder, while the duplicated ureter being ectopic, ends in the vagina, the urethra or the vulval vestibule
Identifier: MP:0011486
Synonyms: ureteral ectopia
Parent terms: is a abnormal ureter morphology
